# skin epidermis development (GO:0098773)

Organism: Mus musculus
Source: miEAA, GO Annotations indirect mature

microRNAs (17):
- mmu-miR-1191a
- mmu-miR-124-3p
- mmu-miR-124-5p
- mmu-miR-1264-3p
- mmu-miR-181a-5p
- mmu-miR-1929-5p
- mmu-miR-1948-3p
- mmu-miR-1958
- mmu-miR-203-3p
- mmu-miR-20a-5p
- mmu-miR-26a-5p
- mmu-miR-3061-3p
- mmu-miR-34a-3p
- mmu-miR-34a-5p
- mmu-miR-376b-3p
- mmu-miR-694
- mmu-miR-92a-3p
